positive regulation of SREBP signaling pathway
Candida parapsilosis CDC317, Gene Ontology annotations

Any process that activates or increases the frequency, rate or extent of the SREBP signaling pathway.

Identifier: GO:2000640
Synonyms: positive regulation of SREBP-mediated signaling pathway; positive regulation of SREBP-mediated signalling pathway
Parent terms: is a positive regulation of intracellular signal transduction; is a regulation of SREBP signaling pathway
Regulates: positively regulates SREBP signaling pathway
Aspect: biological process
Evidence codes: IEA electronic annotation

Genes annotated directly (1):
- RPS23A (40S ribosomal protein uS12): acts upstream of or within, IEA
